Organism: Homo sapiens
Source: Harmonizome dataset GO Cellular Component Annotations 2015
Set type: cellular component

Genes (1):
VPS41

Gene set: corvet complex
A multimeric protein complex that acts as an endosomal tethering complex (CORVET = class C core vacuole/endosome tethering) by cooperating with Rab GTPases to capture endosomal vesicles and trap them prior to the action of SNAREs; the complex is involved in endo-lysosomal biogenesis and required for transport between endosome and vacuole. The Saccharomyces cerevisiae complex contains Vps8p, Vps3p, Pep5p, Vps16p, Pep3p, and Vps33p. (Gene Ontology, GO_0033263)
Link: http://amigo.geneontology.org/amigo/term/GO:0033263
